Aicardi-Goutieres syndrome 1
Homo sapiens, Rat Genome Database disease ontology annotations

A Aicardi-Goutieres syndrome that has material basis in homozygous, compound heterozygous, or heterozygous mutation in the TREX1 gene on chromosome 3p21.31.

Identifier: DOID:0061355
Synonyms: AGS1; Aicardi-Goutieres Syndrome 1, Autosomal Dominant
Parent terms: is a Aicardi-Goutieres syndrome; is a autosomal dominant disease; is a autosomal recessive disease
Evidence codes: IAGP association of genotype and phenotype

Genes annotated directly (4):
- ATRIP (ATR interacting protein): IAGP from ClinVar PMID:25741868
- DOK7 (docking protein 7): IAGP from ClinVar PMID:25741868
- RNASEH2B (ribonuclease H2 subunit B): IAGP from ClinVar PMID:25741868
- TREX1 (three prime repair exonuclease 1): IAGP from ClinVar PMID:25741868 | susceptibility, IAGP from OMIM
